Organism: Bos taurus
Source: Gene Ontology annotations
Aspect: biological process
Further genes annotated only to more specific terms: 403
Evidence codes: IEA electronic annotation; ISS sequence or structural similarity

Genes annotated directly (3):
- KANK2 (KN motif and ankyrin repeat domains 2): involved in, ISS; IEA
- TIGAR (TP53 induced glycolysis regulatory phosphatase): involved in, ISS
- XPNPEP1 (X-prolyl aminopeptidase 1): involved in, ISS

Genes annotated directly: involved in, IEA (7):
PEPD DPP8 POU4F1 WFS1 ATG5 NUP62 DNAJA3

GO term: negative regulation of programmed cell death
Any process that stops, prevents, or reduces the frequency, rate or extent of programmed cell death, cell death resulting from activation of endogenous cellular processes.
Identifier: GO:0043069
Synonyms: down regulation of programmed cell death; down-regulation of programmed cell death; downregulation of programmed cell death
Parent terms: is a regulation of programmed cell death; is a negative regulation of cellular process
Regulates: negatively regulates programmed cell death
Child terms with annotated genes: negative regulation of apoptotic process (391); negative regulation of programmed necrotic cell death (5); negative regulation of ferroptosis (12); negative regulation of hydrogen peroxide-mediated programmed cell death (4); negative regulation of autophagic cell death (1)
